Organism: Arabidopsis thaliana
Source: Gene Ontology annotations
Aspect: biological process
Evidence codes: IMP mutant phenotype

Genes annotated directly (1):
- AT1G20823 (RING/U-box superfamily protein): acts upstream of or within, IMP PMID:26086094

Further genes annotated to more specific terms (1):
- PHO2

GO term: regulation of phosphate transport
Any process that modulates the frequency, rate or extent of phosphate transport. Phosphate transport is the directed movement of phosphate into, out of or within a cell, or between cells, by means of some agent such as a transporter or pore.
Identifier: GO:0010966
Parent terms: is a regulation of transport
Regulates: regulates phosphate ion transport
Child terms with annotated genes: regulation of phosphate transmembrane transport (1)
